pancreatic acinar cell zymogen granule accumulation
Mus musculus (genes given as human orthologs), Harmonizome dataset MPO Gene-Phenotype Associations

a gradually increasing number of membrane-bounded, cytoplasmic secretory granules found in pancreatic acinar cells that contain inactive digestive enzyme precursors (Mammalian Phenotype Ontology, MP_0009161)

Link: http://www.informatics.jax.org/searches/Phat.cgi?id=MP:0009161
Set type: phenotype
Association: gene-phenotype associations from phenotyping studies of knockout mice
Measurement: association by various assays depending on phenotype

Genes (7):
- CFTR (CF transmembrane conductance regulator)
- NEUROD1 (neuronal differentiation 1)
- NEUROG3 (neurogenin 3)
- RPH3AL (rabphilin 3A like (without C2 domains))
- SYTL1 (synaptotagmin like 1)
- TK1 (thymidine kinase 1)
- VAMP8 (vesicle associated membrane protein 8)
